Organism: Homo sapiens
Source: miEAA, miRTarBase mature

microRNAs (27):
- hsa-miR-1470
- hsa-miR-670-5p
- hsa-miR-3148
- hsa-miR-642b-5p
- hsa-miR-204-5p
- hsa-miR-4667-3p
- hsa-miR-106a-5p
- hsa-miR-4319
- hsa-miR-6127
- hsa-miR-345-3p
- hsa-miR-4732-3p
- hsa-miR-4510
- hsa-miR-6832-3p
- hsa-miR-211-5p
- hsa-miR-5584-5p
- hsa-miR-125b-5p
- hsa-miR-6130
- hsa-miR-544b
- hsa-miR-4469
- hsa-miR-125a-5p
- hsa-miR-6133
- hsa-miR-3126-5p
- hsa-miR-6129
- hsa-miR-6865-3p
- hsa-miR-6834-5p
- hsa-miR-4668-5p
- hsa-miR-6875-5p

microRNA set: SH3BP5L
